Gene set: regulation of fibroblast growth factor receptor signaling pathway (GO:0040036)
Species: Danio rerio
Database: FishEnrichr library GO Biological Process 2018
Set type: genes annotated to a Gene Ontology biological process

Genes (25):
churc1, cnpy1, dharma, dusp6, ext2, extl3, fgfbp3, foxc1a, hspa8, htra1a, il17rd, inppl1a, ndr1, ptpro, rerea, sall1a, sall4, sp8b, sp9, spry1, spry2, spry4, supt5h, wnt8a, zeb2a
